Organism: Mus musculus
Source: Alliance of Genome Resources disease annotations
Evidence codes: IEA electronic annotation

Associated genes (1):
- Pros1 (protein S (alpha)): implicated via orthology, IEA based on PROS1 (Hsa)

Disease: autosomal dominant thrombophilia due to protein S deficiency
A protein S deficiency characterized by reduced serum protein S levels and recurrent venous thrombosis that has material basis in heterozygous mutation in the PROS1 gene on chromosome 3q11.1.
Identifier: DOID:0111900
Synonyms: hereditary thrombophilia due to protein S deficiency, autosomal dominant; THPH5
Parent terms: is a autosomal dominant disease; is a protein S deficiency
